GO term: phospholipid-hydroperoxide glutathione peroxidase activity
Species: Gallus gallus
Database: Gene Ontology annotations
Description: Catalysis of the reaction: a hydroperoxy polyunsaturated fatty acid + 2 glutathione = a hydroxy polyunsaturated fatty acid + glutathione disulfide + H2O.
Identifier: GO:0047066
Parent terms: is a peroxidase activity
Aspect: molecular function
Evidence codes: IBA biological aspect of ancestor; IEA electronic annotation

Genes annotated directly (1):
- GPX4 (glutathione peroxidase 4): enables, IEA; IBA

Genes annotated directly: enables, IEA (4):
GPX2 GPX1 GSTA3 CP
